microRNA set: AUGUGUG
Species: Rattus norvegicus
Database: miEAA, miRBase Seed family mature

microRNAs (1):
rno-miR-466b-5p
